Organism: Mus musculus
Source: MSigDB 2026.2.Mm, Mammalian Phenotype Ontology

Members (5):
Nkx3-2 Foxc2 Gas1 Tshz1 Tbx1

Gene set: MP_GONIAL_BONE_HYPOPLASIA
decrease in the number of normal cells in normal arrangement in the gonial bone, typically resulting in decreased size
Exact source: MP:0008382
